# SMAD binding

Organism: Bos taurus
Source: Gene Ontology annotations
Aspect: molecular function
Evidence codes: IBA biological aspect of ancestor; IEA electronic annotation; ISA sequence alignment; ISS sequence or structural similarity

Binding to a SMAD signaling protein.

Genes annotated directly (10):
- ACVRL1 (activin A receptor like type 1): enables, IBA; IEA
- ACVR1 (activin A receptor type 1): enables, IBA
- HIPK2 (homeodomain interacting protein kinase 2): enables, IBA; IEA
- MEF2A (myocyte enhancer factor 2A): enables, ISS; IEA
- TGFBR1 (transforming growth factor beta receptor 1): enables, IBA
- FKBP1A (FKBP prolyl isomerase 1A): enables, ISA PMID:11341768
- SMURF1 (SMAD specific E3 ubiquitin protein ligase 1): enables, IBA
- SKOR2 (SKI family transcriptional corepressor 2): enables, IEA; IBA
- SKIL (SKI like proto-oncogene): enables, IEA; IBA
- SNW1 (SNW domain containing 1): enables, ISS; IEA

Genes annotated directly: enables, IEA (21):
- PURB (purine rich element binding protein B)
- FOXH1 (forkhead box H1)
- SMAD2 (SMAD family member 2)
- SKI (SKI proto-oncogene)
- TCF12 (transcription factor 12)
- ZC3H3 (zinc finger CCCH-type containing 3)
- RANBP3L (RAN binding protein 3 like)
- DDX5 (DEAD-box helicase 5)
- IPO7 (importin 7)
- PML (PML nuclear body scaffold)
- AXIN1 (axin 1)
- BMPR1B (bone morphogenetic protein receptor type 1B)
- YY1 (YY1 transcription factor)
- ACVR1B (activin A receptor type 1B)
- DROSHA (drosha ribonuclease III)
- TGFBR3 (transforming growth factor beta receptor 3)
- CREB3L1 (cAMP responsive element binding protein 3 like 1)
- SKOR1 (SKI family transcriptional corepressor 1)
- TGFBRAP1 (transforming growth factor beta receptor associated protein 1)
- CITED2 (Cbp/p300 interacting transactivator with Glu/Asp rich carboxy-terminal domain 2)
- COL5A2 (collagen type V alpha 2 chain)

Further genes annotated to more specific terms (17):
ANKRD1, AXIN2, FOS, GATA4, JUN, LDLRAD4, MYOCD, PMEPA1, PPM1A, SMAD1, SMAD3, SMAD4, SMAD5, SMAD7, SMAD9, TGFB1I1, TRIM33

Identifier: GO:0046332
Parent terms: is a protein binding
Child terms with annotated genes: co-SMAD binding (6); I-SMAD binding (11); R-SMAD binding (15)
